# XY body (GO:0001741)

Organism: Mus musculus
Source: miEAA, GO Annotations indirect mature

microRNAs (27):
mmu-miR-124-3p, mmu-miR-126a-5p, mmu-miR-129-5p, mmu-miR-136-5p, mmu-miR-143-3p, mmu-miR-17-5p, mmu-miR-1a-3p, mmu-miR-206-3p, mmu-miR-24-3p, mmu-miR-29a-3p, mmu-miR-29b-3p, mmu-miR-3074-1-3p, mmu-miR-324-3p, mmu-miR-34a-5p, mmu-miR-361-5p, mmu-miR-370-3p, mmu-miR-495-3p, mmu-miR-5101, mmu-miR-511-5p, mmu-miR-532-5p, mmu-miR-541-5p, mmu-miR-546, mmu-miR-690, mmu-miR-758-3p, mmu-miR-759,
mmu-miR-763, mmu-miR-7b-5p
